# hereditary spastic paraplegia 43

Organism: Xenopus laevis
Source: Alliance of Genome Resources disease annotations
Evidence codes: IEA electronic annotation

A hereditary spastic paraplegia that has material basis in mutation in the C19ORF12 gene on chromosome 19q12.

Associated genes (1):
- c4h19orf12.S (chromosome 4 C19orf12 homolog S homeolog): implicated via orthology, IEA based on C19orf12 (Hsa)

Identifier: DOID:0110795
Synonyms: autosomal recessive spastic paraplegia 43; autosomal recessive spastic paraplegia type 43; SPG43
Parent terms: is a autosomal recessive disease; is a hereditary spastic paraplegia
